ZNF623 (zinc finger protein 623)
Homo sapiens, TransmiR v3, ChIP-seq

Level 1: binding at a predicted promoter (23):
hsa-mir-12136, hsa-mir-143, hsa-mir-145, hsa-mir-1470, hsa-mir-3174, hsa-mir-3188, hsa-mir-330, hsa-mir-33b, hsa-mir-4281, hsa-mir-4324, hsa-mir-4530, hsa-mir-4648, hsa-mir-4727, hsa-mir-548s, hsa-mir-5703, hsa-mir-623, hsa-mir-6777, hsa-mir-6810, hsa-mir-6851, hsa-mir-6871, hsa-mir-9-1, hsa-mir-9902-1, hsa-mir-9902-2
